Organism: Caenorhabditis elegans
Source: WormEnrichr library RNAi Phenotypes WormBase 2018
Set type: genes associated with a phenotype

Genes (12):
- cye-1 (G1/S-specific cyclin-E)
- cyp-31A2 (CYtochrome P450 family)
- cyp-31A3 (CYtochrome P450 family)
- cyp-31A5 (CYtochrome P450 family)
- gpr-1 (G-protein regulator 1)
- gpr-2 (G-protein regulator 2)
- hel-1 (Spliceosome RNA helicase DDX39B homolog)
- mei-1 (Meiotic spindle formation protein mei-1)
- mesp-1 (MEiotic SPindle)
- puf-11 (PUM-HD domain-containing protein)
- puf-3 (PUM-HD domain-containing protein)
- smc-4 (Structural maintenance of chromosomes protein 4)

Gene set: ABa ABp EMS synchronous division early emb WBPhenotype:0001124
